Organism: Homo sapiens
Source: Harmonizome dataset GeneRIF Biological Term Annotations
Set type: biological term
Association: gene-biological term associations from literature-supported statements describing functions of genes
Measurement: association by literature curation

Genes (43):
ACTB, AGR2, AMOT, AMOTL2, AREG, CCN2, CDH1, CTNNB1, DCAF1, DICER1, DVL1, EGFR, FRMD6, GFER, HMMR, HPCA, ILK, LATS1, LATS2, MARK1, MIR31, MOB1A, NEK2, NEWENTRY, NF2,
NPHP4, PHLPP1, PJA2, PKP2, PTPN14, RASSF1, RASSF6, RB1, SAV1, STK3, STK4, TEAD1, TEAD4, TGFB1, WNT3A, WWTR1, YAP1, YY1AP1

Set: hippo
